# abnormal autophagy

Organism: Mus musculus
Source: Mouse Genome Informatics, Mammalian Phenotype annotations of single-gene genotypes

abnormal catabolic process involving the degradation of a cell's own components through the lysosomal machinery

Genes whose perturbation gives this phenotype (51):
- Aars1 (alanyl-tRNA synthetase 1): Aars1<sti>/Aars1<tm1Slac> PMID:25422440
- Atg3 (autophagy related 3): Atg3<tm1Kmts>/Atg3<tm1Kmts> PMID:18768753
- Bhlha15 (basic helix-loop-helix family, member a15): Bhlha15<tm3(cre/ERT2)Skz>/Bhlha15<tm3(cre/ERT2)Skz> PMID:22510200
- Bloc1s1 (biogenesis of lysosomal organelles complex-1, subunit 1): Bloc1s1<tm1a(EUCOMM)Hmgu>/Bloc1s1<tm1a(EUCOMM)Hmgu> PMID:24356961; Bloc1s1<tm1.1Wli>/Bloc1s1<tm1.1Wli> PMID:25183008
- Clcn7 (chloride channel, voltage-sensitive 7): Clcn7<tm2Tjj>/Clcn7<tm2Tjj> PMID:24820037; Clcn7<tm4.1Tjj>/Clcn7<tm4.1Tjj> PMID:24820037
- Clec12a (C-type lectin domain family 12, member a): Clec12a<tm1Gdb>/Clec12a<tm1Gdb> PMID:26095365
- Col8a2 (collagen, type VIII, alpha 2): Col8a2<tm2.1Asj>/Col8a2<tm2.1Asj> PMID:23422828; Col8a2<tm1.1Asj>/Col8a2<tm1.1Asj> PMID:23422828
- Creg1 (cellular repressor of E1A-stimulated genes 1): Creg1<tm1Yal>/Creg1<+> PMID:27840305
- Cryba1 (crystallin, beta A1): Cryba1<tm1a(EUCOMM)Hmgu>/Cryba1<tm1a(EUCOMM)Hmgu> PMID:26863613
- Epg5 (ectopic P-granules 5 autophagy tethering factor): Epg5<tm1Ygz>/Epg5<tm1Ygz> PMID:23479740
- epi (exocrine pancreatic insufficiency): epi/? PMID:64119
- Grid2 (glutamate receptor, ionotropic, delta 2): Grid2<Lc>/Grid2<ho-Nancy> PMID:12628171
- Herc2 (HECT and RLD domain containing E3 ubiquitin protein ligase 2): Herc2<Gt(AR0530)Wtsi>/Herc2<+> PMID:27528230
- Hprt1 (hypoxanthine phosphoribosyltransferase 1): Hprt1<tm1(MAPT)Dph>/Y PMID:27297240
- Ido1 (indoleamine 2,3-dioxygenase 1): Ido1<tm1Alm>/Ido1<tm1Alm> PMID:21189261
- Il33 (interleukin 33): Il33<tm1(KOMP)Vlcg>/Il33<tm1(KOMP)Vlcg> PMID:25617473
- Kansl1 (KAT8 regulatory NSL complex subunit 1): Kansl1<em1.1Cya>/Kansl1<em1.1Cya> PMID:35177641; Kansl1<em1.1Cya>/Kansl1<+> PMID:35177641
- Khdrbs2 (KH domain containing, RNA binding, signal transduction associated 2): Khdrbs2<Tg(LRRK2*R1441G)135Cjli>/Khdrbs2<+> PMID:23455607
- Lamp2 (lysosomal-associated membrane protein 2): Lamp2<tm1.2Ces>/Y PMID:34459252
- Lrrk2 (leucine-rich repeat kinase 2): Lrrk2<tm2.1Shn>/Lrrk2<tm2.1Shn> PMID:20457918
- Magel2 (MAGE family member L2): Magel2<tm1Stw>/Magel2<tm1Stw> PMID:27436578
- Mettl21c (methyltransferase 21C, AARS1 lysine): Mettl21c<tm1.1Krug>/Mettl21c<tm1.1Krug> PMID:29719249
- Nhlrc1 (NHL repeat containing 1): Nhlrc1<tm1.2Geno>/Nhlrc1<tm1.2Geno> PMID:22186026
- Nod2 (nucleotide-binding oligomerization domain containing 2): Nod2<tm1Daph>/Nod2<tm1Daph> PMID:19898471
- Opa1 (OPA1, mitochondrial dynamin like GTPase): Opa1<tm1.1Geno>/Opa1<+> PMID:23250881
- Oxct1 (3-oxoacid CoA transferase 1): Oxct1<tm1a(KOMP)Wtsi>/Oxct1<tm1a(KOMP)Wtsi> PMID:21209089
- Pik3r4 (phosphoinositide-3-kinase regulatory subunit 4): Pik3r4<mbe>/Pik3r4<mbe> PMID:29311744
- Pld1 (phospholipase D1): Pld1<tm1.1Gdp>/Pld1<tm1.1Gdp> PMID:21266992
- Pmp22 (peripheral myelin protein 22): Pmp22<Tr-J>/Pmp22<+> PMID:17174099
- Prkn (parkin RBR E3 ubiquitin protein ligase): Prkn<tm1Shn>/Prkn<tm1Shn> PMID:23152496
- Pthlh (parathyroid hormone-like peptide): Pthlh<tm2Ack>/Pthlh<tm2Ack> PMID:19091948
- Rock1 (Rho-associated coiled-coil containing protein kinase 1): Rock1<tm1.2Itl>/Rock1<tm1.2Itl> PMID:23877263
- Rraga (Ras-related GTP binding A): Rraga<tm1.1Dmsa>/Rraga<tm1.1Dmsa> PMID:23263183
- Sesn2 (sestrin 2): Sesn2<Gt(RRJ141)Byg>/Sesn2<Gt(RRJ141)Byg> PMID:22958918
- Slc33a1 (solute carrier family 33 (acetyl-CoA transporter), member 1): Slc33a1<tm1.1Lpu>/Slc33a1<+> PMID:24828632
- Smcr8 (Smith-Magenis syndrome chromosome region, candidate 8 homolog (human)): Smcr8<tm1(KOMP)Vlcg>/Smcr8<tm1(KOMP)Vlcg> PMID:27617292; Smcr8<tm1.1(KOMP)Vlcg>/Smcr8<tm1.1(KOMP)Vlcg> PMID:27617292
- Snap29 (synaptosomal-associated protein 29): Snap29<tm1b(EUCOMM)Wtsi>/Snap29<tm1b(EUCOMM)Wtsi> PMID:26747696
- Spg11 (SPG11, spatacsin vesicle trafficking associated): Spg11<Gt(EUCE0085f05)Hmgu>/Spg11<Gt(EUCE0085f05)Hmgu> PMID:26284655
- Tecpr1 (tectonin beta-propeller repeat containing 1): Tecpr1<tm1Chsa>/Tecpr1<tm1Chsa> PMID:21575909
- Tmem175 (transmembrane protein 175): Tmem175<em1Dren>/Tmem175<em1Dren> PMID:33505021
- Tmem184b (transmembrane protein 184b): Tmem184b<Gt(IST10294F4)Tigm>/Tmem184b<Gt(IST10294F4)Tigm> PMID:27122027
- Top1mt (DNA topoisomerase 1, mitochondrial): Top1mt<tm1.1Hlzh>/Top1mt<tm1.1Hlzh> PMID:22911747
- Tsc2 (TSC complex subunit 2): Tsc2<tm1Djk>/Tsc2<+> PMID:25155956
- Ubr4 (ubiquitin protein ligase E3 component n-recognin 4): Ubr4<tm1.1Ytkw>/Ubr4<tm1.1Ytkw> PMID:23431188
- Ulk1 (unc-51 like kinase 1): Ulk1<tm1.1Thsn>/Ulk1<tm1.1Thsn> PMID:18539900
- Umod (uromodulin): Umod<em1Duf>/Umod<+> PMID:28990932
- Usp19 (ubiquitin specific peptidase 19): Usp19<Gt(XG128)Byg>/Usp19<Gt(XG128)Byg> PMID:26048142
- Uvrag (UV radiation resistance associated gene): Uvrag<Tn(pb-Act-RFP)1.100107015-HRAZhu>/Uvrag<Tn(pb-Act-RFP)1.100107015-HRAZhu> PMID:24081163
- Vcp (valosin containing protein): Vcp<tm1Itl>/Vcp<+> PMID:20957154; Vcp<tm1Itl>/Vcp<tm1Itl> PMID:23029473
- Washc1 (WASH complex subunit 1): Washc1<tm1.1Xya>/Washc1<tm1.1Xya> PMID:23974797
- Whamm (WAS protein homolog associated with actin, golgi membranes and microtubules): Whamm<tm1b(KOMP)Wtsi>/Whamm<tm1b(KOMP)Wtsi> PMID:38598293

Further genes annotated to more specific terms (55):
Cryab, Tubgcp4, Atg16l1, Lhx8, Atpaf1, Pfn4, Trp53inp1, Map1s, Fnip1, Bnip3l, Optn, Ct55, Armc3, Atg9a, Impg2, Sh3glb2, BC004004, Becn1, Pla2g6, Fyco1, Fndc5, Tmem106b, Ccpg1, Ubap1, Becn2,
Ap5z1, Chchd2, Hspb8, Mtm1, Atp6v0a1, Tm9sf5, Cdk5rap1, Nek9, Laptm4b, Atp13a2, Cdnf, Ambra1, Tmem41b, Pten, Atp5if1, Pfn3, Gbf1, Bbs4, Cntnap4, Nrbf2, Usp30, Ppargc1a, Atg4b, Cilk1, Tecpr2,
Atg4c, Psap, Arfip2, Cisd2, Coxfa4l3

Identifier: MP:0008260
Synonyms: abnormal autophagocytosis
Parent terms: is a abnormal metabolism; is a abnormal cell physiology
Child terms with annotated genes: abnormal mitophagy (13); abnormal reticulophagy (2); abnormal autophagosome formation (8); impaired autophagy (37); enhanced autophagy (13)
